SOX8 (SRY-box transcription factor 8)
Homo sapiens, ChEA3 tissue library, pancreas

Content: genes co-expressed with the factor in samples of this tissue

Co-expressed genes (300):
COL9A3 MADCAM1 PALD1 CXCL13 CEP290 PRP4K SPIB CRACR2B IGHM DUOX1 SFSWAP CAPN12 CD79A SLC9A3 ADAMTS14 KCNH3 DOK7 PLXNB3 PALM3 TRAF5 ANKRD26 LZTS2 TRMT1 MUC6 CASP8
CHD1 SCNN1D NPIPB11 RP11-231C14.4 SPATA20 ADCY4 COL11A2 PGC SRPK3 MYL5 CTB-1144G6.5 KANK3 ZNF692 CHRD CCL19 SPPL2B MIA FGF20 WASH7P NSMF AGER INTS11 TBCD PLA2G6 THOC2
SPRN NEIL1 ARHGEF1 NFKB2 CDK11B CROCC ANKRD18A CR2 ANKDD1A RGL2 CDK11A VPS9D1 BAIAP2L2 ARHGAP8 AC255361.1 TEPSIN WASH3P PNISR CCDC40 LUC7L3 GPT THBS3 AGAP5 SHC2 PIDD1
ACE ANKRD36B DMPK SELENOO ACKR1 ABCA7 U2SURP LRRFIP1P1 KRI1 LRRC75B AP2A2 MTND5P12 GRAMD1A GAS2L2 RABEP2 ULK3 FAM193B SYNE2 GAL3ST2 CCDC78 NGFR IGKV1D-8 NPEPL1 EGFL8 ATAD3B
ANKRD36 CXXC1 GGA1 MRI1 TUBGCP6 ARID4B MAMDC4 CASP8AP2 HLA-DQB1 HDAC10 PERM1 DGKQ BOD1L1 AGAP6 CDC37 MYBPC1 HEXD ASNSP3 HSF4 LPAR2 KMT2B RASIP1 CCDC191 LRRC56 ARHGAP4
NFATC2IP ZNF276 CEP135 RP11-1212A22.4 BDP1 PNPLA7 TLCD2 SCARF1 RTEL1-TNFRSF6B KCNQ4 DENND6B HLA-DOA ANKRD24 ARHGDIG ARHGEF2 OFD1 GOLGB1 MAP2K7 TCHP ZDHHC11 USP36 ANKS3 LRRC45 TPM2 TMEM259
DDX51 RAD50 FAM156B RPL7L1P12 TAFAZZIN DCAF15 CALML6 REXO1 TBKBP1 RIF1 TSC2 TRPV4 FAAP100 SIGIRR ICOSLG MIIP ANKRD20A9P FBF1 MAPK8IP3 FO538757.1 AMN KAT2A ZNF513 DZIP1L LTF
FBXO22 SEMA6C STK11 SRSF11 IDUA CCDC17 MMP25 ASB6 PRPF38B CFAP44 EXOC3L4 IFT122 RP11-402J7.2 TBC1D17 EXOC3 STK25 PCYT2 HMG20B SPAG17 FHOD1 SIN3B ZMIZ2 SPSB3 ACAP1 FAM161A
FHIP2B TRAJ36 ONECUT3 ANKRD11 WDR81 NOL8 PRRX2 PLD2 RNPC3 AC090286.2 ARHGAP45 TRPM4 RING1 ANKMY1 RHOT2 INO80B NOM1 ATP6V1G1P4 GPR162 PFKL GCC2 CEP164 CIITA CABIN1 BTBD2
HLA-DMA FSCN2 TYK2 CDK10 TMC6 AKAP17A MAP2K2 ZFPM1 NPIPB5 ZBTB48 WASH2P NPIPB3 ZMYND15 PRR5 RP11-616K22.1 EME2 TCERG1 RTEL1 MST1P2 PRR22 LRSAM1 NEURL4 ANKRD18B MTCO1P45 CCDC88A
PLEKHS1 TUBGCP2 TCIRG1 PLEKHN1 TAF1C NOTCH4 PGGHG EPHB3 ANKRD13D NBPF15 EFNA3 EP400P1 TYMP NPIPA7 USP21 ASPSCR1 AL513122.1 LZTR1 AP000347.4 NOS3 ADAP1 EML3 PRRT2 MOG YJU2B
CSNK1G2 ZNF335 CCNL2 RAMP3 GOLGA8B MUC5B TGS1 STX4 DECR2 RAB40C NR2F1 MTA1 RBM41 FAM193A E4F1 TNFRSF14 TNFRSF1B XAB2 HIP1 SLC27A1 AC092933.4 PKN3 IGHMBP2 TMPRSS5 TRPV1
